GO term: SNARE complex
Species: Xenopus laevis
Database: Gene Ontology annotations
Description: A protein complex involved in membrane fusion; a stable ternary complex consisting of a four-helix bundle, usually formed from one R-SNARE and three Q-SNAREs with an ionic layer sandwiched between hydrophobic layers. One well-characterized example is the neuronal SNARE complex formed of synaptobrevin 2, syntaxin 1a, and SNAP-25.
Identifier: GO:0031201
Parent terms: is a membrane protein complex; part of cytoplasm
Aspect: cellular component
Evidence codes: IEA electronic annotation

Genes annotated directly (1):
- snap23.L (synaptosome associated protein 23kDa L homeolog): part of, IEA
